Organism: Homo sapiens
Source: GeneSigDB
Tissue: Stem Cell
Study organism: Human
Platform: affy_U133A
Source paper: PMID 15955831, SuppTable41

Genes (29):
AL360181.1, AP5S1, CA2, CSTPP1, DSCC1, EHHADH, FXN, HBA1, HBB, JUN, LLGL2, LMF1, MUM1, MYH10, NT5DC2, PKIG, PLS3, POLE, PPP4R3B, PTGS2, SCN10A, SHQ1, SMARCAL1, TAP1, THOP1,
TMSB15A, TRMT1, URB1, ZBTB16

Signature: StemCell_Komor05_30genes
SuppTable 4. Genes continuously regulated during granulopoietic differentiation with continuously decreasing expression
